# decreased autoantibody level

Organism: Mus musculus (genes given as human orthologs)
Source: Harmonizome dataset MPO Gene-Phenotype Associations
Set type: phenotype
Association: gene-phenotype associations from phenotyping studies of knockout mice
Measurement: association by various assays depending on phenotype

reduced level of antibodies to self-antigens present in the sera (Mammalian Phenotype Ontology, MP_0003726)

Genes (8):
AIRE CD19 CORO1A ICOS IFNG MERTK TLR7 TLR8

Link: http://www.informatics.jax.org/searches/Phat.cgi?id=MP:0003726
